Organism: Caenorhabditis elegans
Source: WormBase phenotype annotations

Genes whose perturbation gives this phenotype (1):
- dre-1 (F-box domain-containing protein;F-box protein dre-1): (RNAi) WBPaper00029151

Further genes annotated to more specific terms (6):
- ehn-2
- glp-1 (glp-1/Notch intracellular domain)
- lag-1 (Suppressor of hairless protein homolog)
- lag-2 (Protein lag-2)
- lin-12 (lin-12/Notch intracellular domain)
- sel-8 (Protein lag-3)

Phenotype: rectal morphology variant
Any variation in the morphological appearance of the rectum compared to control animals.
Identifier: WBPhenotype:0000910
Parent terms: is a alimentary system morphology variant
Child terms with annotated genes: no rectum (6)
